GTPase binding (GO:0051020)
Caenorhabditis elegans, WormEnrichr library GO Molecular Function AutoRIF Predicted zscore

Set type: genes predicted for the term from their co-expression with genes already linked to it

Genes (200):
gar-2, rbf-1, toca-1, ephx-1, H11E01.3, daf-19, twk-2, toe-4, rgs-6, dyn-1, unc-13, madd-2, W03G11.4, miz-1, F32B5.7, klp-4, rimb-1, trk-1, glc-3, magi-1, sup-37, dep-1, sipa-1, acy-1, K09F5.6,
unc-18, pde-1, gpcp-1, fmil-1, rbc-1, unc-1, che-3, qui-1, seb-3, pitp-1, T28D6.4, unc-9, cmk-1, zag-1, nhr-1, tax-6, fln-2, exc-7, F10E7.9, inx-1, shn-1, ida-1, unc-53, jip-1, mpz-1,
ckr-2, ZK265.7, mig-39, unc-33, unc-7, C03H5.6, zfp-1, unc-41, cest-19, ptp-1, jph-1, ptl-1, C02B10.3, lev-10, bam-2, zfh-2, gpb-1, ctbp-1, DH11.5, lgc-39, R04E5.8, max-1, clip-1, cha-1, camt-1,
unc-80, sma-9, nlr-1, tpa-1, bug-1, tba-5, ddr-1, nep-11, ncam-1, syg-1, Y43F8C.3, syg-2, Y64G10A.7, B0198.3, dnbp-1, lad-2, C29H12.6, nrx-1, wdfy-3, dip-2, unc-64, mapk-15, grk-2, glb-25, kin-2,
dgk-5, hif-1, daf-5, dgk-1, spv-1, lin-14, spc-1, egl-8, slo-1, nep-21, marc-5, rpm-1, mfsd-6, gbb-1, unc-103, F26F12.3, H10E21.5, unc-16, apa-2, M03C11.1, egl-2, rig-3, rhgf-1, dop-5, C34F6.10,
ptp-3, unc-43, lrch-1, ZK287.1, tub-2, gfrl-1, aex-3, syd-1, egl-30, cdka-1, Y73F8A.5, ilcr-1, daf-3, unc-104, nrsn-1, plx-2, rpy-1, trp-2, fmi-1, lin-59, K05F1.6, egl-19, unc-51, unc-10, ldb-1,
egl-10, sad-1, rig-1, hlh-30, unc-70, F54E4.3, ccb-1, olrn-1, Y54G2A.26, F28C1.3, Y39G10AR.11, cpna-5, gogo-1, F28E10.1, jnk-1, M02E1.1, cfi-1, unc-44, gpa-7, par-1, pde-3, frm-8, arcp-1, unc-79, prhg-1,
F25F8.1, F33G12.6, unc-2, jac-1, unc-73, ttx-1, abts-3, atgp-1, ddr-2, hda-4, zoo-1, klc-2, plc-1, unc-14, unc-36, F54C8.6, dmsr-8, frm-3, dgk-3, gid-2, hlb-1, lin-17, tom-1, nhr-3, cdh-1
